Transcription factor: GFI1B (growth factor independent 1B transcriptional repressor)
Species: Homo sapiens
Database: TransmiR v3, ChIP-seq

Level 1: binding at a predicted promoter (50):
- hsa-mir-10396a
- hsa-mir-1843
- hsa-mir-5194
- hsa-mir-615
- hsa-mir-3128
- hsa-mir-301b
- hsa-mir-3678
- hsa-mir-8072
- hsa-mir-6129
- hsa-mir-619
- hsa-mir-15a
- hsa-mir-16-1
- hsa-mir-1302-10
- hsa-mir-3648-2
- hsa-mir-4665
- hsa-mir-3613
- hsa-mir-6866
- hsa-mir-4258
- hsa-mir-1290
- hsa-mir-12136
- hsa-mir-4677
- hsa-mir-6859-2
- hsa-mir-8078
- hsa-mir-6726
- hsa-mir-3661
- hsa-mir-486-1
- hsa-mir-6728
- hsa-mir-27b
- hsa-mir-6863
- hsa-mir-630
- hsa-mir-2392
- hsa-mir-30e
- hsa-mir-23b
- hsa-mir-5696
- hsa-mir-6796
- hsa-mir-661
- hsa-mir-1227
- hsa-mir-663a
- hsa-mir-4733
- hsa-mir-548aw
- hsa-mir-1302-3
- hsa-mir-4695
- hsa-mir-6516
- hsa-mir-30c-1
- hsa-mir-24-1
- hsa-mir-1302-2
- hsa-mir-6789
- hsa-mir-6081
- hsa-mir-130b
- hsa-mir-4751

Level 2: binding at a promoter supported by high-throughput data (47):
- hsa-mir-6508
- hsa-mir-6859-1
- hsa-mir-151a
- hsa-mir-4779
- hsa-mir-339
- hsa-mir-194-1
- hsa-mir-6823
- hsa-mir-664a
- hsa-mir-33a
- hsa-mir-6816
- hsa-mir-3662
- hsa-mir-641
- hsa-mir-3179-4
- hsa-mir-586
- hsa-mir-1276
- hsa-mir-6859-3
- hsa-mir-215
- hsa-mir-4485
- hsa-mir-623
- hsa-mir-1302-5
- hsa-mir-1302-11
- hsa-mir-2278
- hsa-mir-4753
- hsa-mir-6804
- hsa-mir-6803
- hsa-mir-6802
- hsa-mir-4292
- hsa-mir-6807
- hsa-mir-4644
- hsa-mir-626
- hsa-mir-1289-1
- hsa-mir-3198-2
- hsa-mir-6766
- hsa-mir-3610
- hsa-mir-4690
- hsa-mir-3122
- hsa-mir-6514
- hsa-mir-6801
- hsa-mir-2909
- hsa-mir-6786
- hsa-mir-3179-1
- hsa-mir-3912
- hsa-mir-3199-2
- hsa-mir-548o-2
- hsa-mir-3620
- hsa-mir-5695
- hsa-mir-6719
